cardiac ventricle morphogenesis
Sus scrofa, Gene Ontology annotations

The process in which the cardiac ventricle is generated and organized. A cardiac ventricle receives blood from a cardiac atrium and pumps it out of the heart.

Identifier: GO:0003208
Parent terms: is a cardiac chamber morphogenesis; part of cardiac ventricle development
Child terms with annotated genes: cardiac ventricle formation (5); cardiac left ventricle morphogenesis (11); cardiac right ventricle morphogenesis (13); ventricular cardiac muscle tissue morphogenesis (25)
Aspect: biological process
Evidence codes: IEA electronic annotation

Genes annotated directly: involved in, IEA (5):
- HEY2 (hes related family bHLH transcription factor with YRPW motif 2)
- ENG (endoglin)
- NOTCH1 (notch receptor 1)
- DLL4 (delta like canonical Notch ligand 4)
- HEYL (hes related family bHLH transcription factor with YRPW motif like)

Further genes annotated to more specific terms (37):
- SFRP2 (secreted frizzled related protein 2)
- SMAD7 (SMAD family member 7)
- SEMA3C (semaphorin 3C)
- ISL1 (ISL LIM homeobox 1)
- ZFPM2 (zinc finger protein, FOG family member 2)
- MEF2C (myocyte enhancer factor 2C)
- NKX2-5 (NK2 homeobox 5)
- MYBPC3 (myosin binding protein C3)
- EDNRA (endothelin receptor type A)
- SOX4 (SRY-box transcription factor 4)
- MED1 (mediator complex subunit 1)
- TNNC1 (troponin C1, slow skeletal and cardiac type)
- JAG1 (jagged canonical Notch ligand 1)
- SMAD4 (SMAD family member 4)
- TGFB1 (transforming growth factor beta 1)
- TGFBR1 (transforming growth factor beta receptor 1)
- TBX5 (T-box transcription factor 5)
- MESP1 (mesoderm posterior bHLH transcription factor 1)
- TNNI3 (troponin I3, cardiac type)
- BMP10 (bone morphogenetic protein 10)
- GATA3 (GATA binding protein 3)
- TNNT2 (troponin T2, cardiac type)
- FOXF1 (forkhead box F1)
- HAND2 (heart and neural crest derivatives expressed 2)
- MYL3 (myosin light chain 3)
- HAND1 (heart and neural crest derivatives expressed 1)
- NPY5R (neuropeptide Y receptor Y5)
- LRP2 (LDL receptor related protein 2)
- DSP (desmoplakin)
- NPY2R (neuropeptide Y receptor Y2)
- PROX1 (prospero homeobox 1)
- POU4F1 (POU class 4 homeobox 1)
- PKP2 (plakophilin 2)
- TBX20 (T-box transcription factor 20)
- FOXH1 (forkhead box H1)
- GATA4 (GATA binding protein 4)
- GSK3A (glycogen synthase kinase 3 alpha)
